GO term: L-methionine metabolic process
Species: Saccharomyces cerevisiae S288C
Database: Gene Ontology annotations
Description: The chemical reactions and pathways involving L-methionine (2-amino-4-(methylthio)butanoic acid), a sulfur-containing, essential amino acid found in peptide linkage in proteins.
Identifier: GO:0006555
Synonyms: methionine metabolism
Parent terms: is a sulfur amino acid metabolic process; is a proteinogenic amino acid metabolic process
Child terms with annotated genes: L-methionine catabolic process (2); L-methionine cycle (9); L-methionine biosynthetic process (26)
Aspect: biological process
Evidence codes: IEA electronic annotation

Genes annotated directly: involved in, IEA (5):
- MET13 (methylenetetrahydrofolate reductase (NAD(P)H) MET13)
- SAM1 (methionine adenosyltransferase SAM1)
- MET2 (homoserine O-acetyltransferase)
- MET12 (methylenetetrahydrofolate reductase (NAD(P)H) MET12)
- SAM2 (methionine adenosyltransferase SAM2)

Further genes annotated to more specific terms (24):
ADI1, ARO10, ARO8, ARO9, BAT1, BAT2, HOM2, HOM3, HOM6, HSU1, MDE1, MET17, MET22, MET6, MET7, MEU1, MRI1, SAH1, SAM4, SPE2, SPE3, SPE4, STR3, UTR4
